# SNAPC2 (small nuclear RNA activating complex polypeptide 2)

Organism: Homo sapiens
Source: ChEA3 tissue library, osteoblast
Content: genes co-expressed with the factor in samples of this tissue

Co-expressed genes (300):
B4GALT2, R3HDM4, RP11-343C2.11, SH3GL1, MIER2, AGFG2, CDR2L, PRXL2B, ARF1, FSCN1, HGH1, AKT1, SLC35A2, ELOVL1, SRM, CCM2, IMPDH1, SLC25A22, SLC52A2, RHOC, NCLN, GATAD2A, FURIN, CTD-2616J11.11, CARM1,
KCTD5, PLOD3, CREB3L1, ZNF777, ARHGDIA, GNA11, RNF4, SLC35C1, STRN4, EIF4G1, VPS4A, ESRRA, ST3GAL2, GAS2L1, IKBKG, MAPKAPK2, ARHGEF19, WDR4, HM13, NACC1, DUSP7, RIC8A, RASA3, ATAD3A, ZDHHC18,
FCRLA, RHOG, BCL7B, SERTAD3, SLC38A12, MARK2, RAB35, NGF, SCAMP2, YIF1B, LYPLA2, AL513523.1, AL513523.2, ASCC2, FCRLB, PPP6R1, H3P6, SPRY4, RASSF1, TUBB6, TPD52L2, RASA4DP, PHLDA2, RTL8B, MSN,
GNB2, FAM222A, ZBTB45, ST6GALNAC4, MAP7D1, CSK, PRCC, AC008522.1, SLC25A1P5, SLC35A4, VASP, DGKZ, IL4R, WBP1LP2, MOB3A, CKAP4, BAIAP2L2, COL6A2, AC002398.9, POLR3H, BLOC1S3, GAREM2, VARS1, RP11-281O15.7, ICAM3,
ERF, PAQR4, MDH2, PRMT2IP, RAB8A, CSMD2, GLYR1, CTC-429P9.4, TPI1P2, CDC37, CHMP6, NUP62, ENTPD6, SCFD2, ZFPL1, RASA4B, GPKOW, ZYX, TMEM109, EIF4H, CCNE1, CCDC9, NPRL3, PARVB, PACSIN2,
PDAP1, RP11-529K1.3, ZNF526, POLR3D, TMEM256-PLSCR3, AP2M1, ARF5, TBC1D10B, PREB, ISG20L2, AP2A1, TUBB3, YKT6, XKR8, EMILIN1, TGFB1, ZC3H18, PEDS1-UBE2V1, XPO6, FNDC10, TTC4, SEPTIN9, HNRNPUL1, PPRC1, BAIAP2,
SLC39A7, SMAP2, CISH, CAPZB, RP11-49K24.6, SIRT6, VPS37B, MSTO1, EHD1, SRF, PDCD11, NCS1, TMEM121B, PFN1, SLC35B1, RP11-73M18.2, POP1, TFE3, KLC2, GSK3A, PCBP4, TICAM1, SH3BP5L, CTU2, DHX38,
B4GALT3, TCF3, NCOA5, WIZ, DAPK3, GNAI2, SCAMP3, GNB1, YRDC, RP11-321N4.5, MLF2, YIF1A, DRAP1, LMF2, C6orf47, FXYD5, SIGMAR1, ZNF672, DCPS, ARPC1B, ATP5MF-PTCD1, TUBAP2, LRRC59, ARPC4, ZNF469,
COL5A3, IPO4, MAP2K3, RP11-603B24.2, RAVER1, PPP1R18, SSR2, CHST10, BRPF1, TBC1D13, DSCAM, GK, DPP3, RGMB, CARMIL2, PCBP1, TGFB1I1, PFKP, NKIRAS2, RDH8, CAPN1, RPTOR, GMPPB, FERMT1, CORO1A,
MYBBP1A, CFAP184, LMNA, DUX4L50, WDR1, TLCD3A, CPNE2, FHL3, SF3B4, SNAI1, FGFRL1, COPS7A, PLPPR2, MYDGF, OLFM2, SYDE1, GPAT4, NOC2L, NFATC2, TSC22D4, GRB2, TOB2P1, RFLNB, RCN3, TAX1BP3,
PIGW, MED15, TBC1D25, GORASP2, RRAGA, SLC7A1, DNAJC11, NME1-NME2, EFNA4, KITLG, MED26, REEP4, ALKBH2, CD276, PMM2, AC002310.11, RP11-989E6.13, B3GALT6, HIRA, HCFC1, SMARCA4, C17orf100, APBA1, SLC66A2, CAVIN1,
DNAJC5, KLHL25, PLCB3, FAM53A, ATOH8, PRRX2, PRAF2, SPRYD3, TAF6, MAMLD1, HNRNPCP1, PPARD, LRRC8A, CFL1, VPS37C, TIMM44, SLC25A25, CYB5R2, PITHD1, DDX54, PRKCSH, UBL4A, JMJD8, AC002985.3, CCNJL
